Organism: Homo sapiens
Source: Harmonizome dataset Heiser et al., PNAS, 2011 Cell Line Gene Expression Profiles
Set type: cell line
Association: gene-cell line associations by differential expression of gene across cell lines
Measurement: gene expression by microarray

High expression (1183):
CKMT2, TEKT1, SERPINA6, LRRN3, PIH1D2, CDC20B, LRRC46, AGBL2, GPD1, CLEC2A, GRIA2, DRC2, PCDHB8, PCDHA1, APOBEC4, SERPINA10, WDR49, BNIPL, EFHC2, TP53I3, SPINK4, SLC49A3, LMLN, RTP1, APOE,
CAPSL, KRT20, TIRAP, LDHD, KCNE3, TRAPPC4, DRC9, NDST4, PCDHB5, KRTAP19-3, SPA17, EPM2AIP1, OR5I1, ZNF679, CSAD, VPS11, PACSIN1, UBE4A, SPEF2, ITGA2B, PGR, PFKFB3, SUOX, ROPN1L, FOXRED1,
SRPRA, ST14, GNG11, IL5RA, EHHADH, OR10A6, OR52L1, ANGPTL3, SATB1, PCDHB13, LSG1, COQ4, KCNK2, ACAD8, DERA, NEUROD1, DYNC2I2, ACAD10, RACGAP1, OR4X1, PIP, MLH1, MRPL43, COG8, GBF1,
DPAGT1, PCDHGA1, ELOVL3, PUS3, WFDC13, CDK5RAP2, COX15, OR1L1, DNALI1, ADHFE1, WDR53, PRKAG1, TBCEL, HCFC2, NRGN, CCNO, MCCC1, PPM1K, PIM2, PEX16, NCAM2, KBTBD4, HFE, ANGPTL5, SYT4,
VPS26B, SNX19, POU6F2, CCDC191, GNMT, MRPS11, HYLS1, FXR1, APLP2, TTC14, ADCK1, FGFBP3, MTHFSD, MAP6D1, CSTF2T, CGA, BFSP2, CLIC6, ZNF676, GREM2, GRIK4, ABCC12, ARHGAP15, SEMA6A, GAGE13,
DNAI7, LETMD1, KRT28, EFHB, MRM1, KCNH5, VEPH1, ADPRHL1, PON3, ATP6V1B2, TKFC, RIBC1, MED13L, DLG2, TNNC1, PCDHB7, FOXJ1, TOR2A, TOR1B, MS4A12, STOML3, PCYT1A, HIF1AN, TCTN3, CBFA2T3,
SLCO1B1, OR13C8, DRC3, MPP7, FLT4, IQUB, HSD17B8, CD4, SLC39A2, DNAH3, PCDHB16, METTL27, SFXN2, ZMYND10, PIGZ, MFN1, POLR2H, IFT80, TDRD5, ESPL1, GNRHR, SUMF1, ADAMTS20, CRISP1, AK7,
LRIG3, TCTN1, CHRM5, MARCHF1, SERPINA1, SLC26A5, PIP4K2C, LRRC43, ECT2, IL2, ZNF474, ZW10, MKX, NAGLU, OR1L4, PHACTR1, SLC39A9, MAP1A, POLL, CD19, CHRNA5, EIF2B1, FYTTD1, SMUG1, RDM1,
OSBP, OR11H4, TMPRSS13, PRPF19, KIFBP, POLR2G, DNAJC14, CLIC3, ELF5, PCDHB6, RNF26, GRPR, WDR5B, CLEC2B, CPAMD8, ACBD4, GOLGA1, SPO11, EFHC1, WDR31, PGK2, TSFM, PNLIP, SULF1, CYB5D2,
KCNAB3, TIMELESS, SOD3, DVL3, TM7SF2, RFC4, DMBX1, KATNAL2, ARL11, SLC61A1, RORB, SKAP1, DNAJB13, GAGE1, GAGE10, FOXR2, GAGE12C, PLAAT5, DUSP26, MCHR1, GPKOW, PRLR, ZDHHC12, NPL, TTLL5,
BTG1, PEX12, BBS4, KRTAP13-2, PCDHB1, DLG1, SENP1, CHURC1, TMEM25, ALKBH1, CARD14, ARF3, NGEF, STT3A, CCDC15, OR8B8, ABCC13, PIGG, TFRC, ORMDL2, PCDHGA2, IK, SUV39H1, TCTN2, NCBP2,
DSCAML1, ZBTB3, FMO5, PKD1L1, PTPMT1, SART3, KLHDC4, ZC3H10, KLHL10, IQCH, TMEM270, TAF7, SEC14L5, WFDC8, TMEM138, DLX3, ZNF197, XG, STEAP2, LRP2BP, H2BC6, TRPV3, KRTAP20-2, KAZALD1, DSCR4,
KLHDC7A, SEPTIN8, OR52N1, PEX6, BLNK, B3GNT1, GPR37L1, ACOT4, TMEM175, NDUFA2, COASY, TMIGD1, AIFM3, PHC3, POP5, TRH, GOT1, TEX14, NIT1, PFN4, RNF168, CFAP52, MPI, MNS1, LRSAM1,
ACRV1, GPBP1, UPK3B, WIPI1, TUBG2, TECTB, ARMC3, CFL1, CYP1A2, USP13, CD1A, POGLUT3, ZBTB6, KIF9, ANKRD22, OR51L1, ODAD4, NCAPD3, MRPL47, IFT81, TMEM41A, SLC35E3, SLC15A3, PPP6C, TNIK,
ARHGAP1, LRRC15, EIF2B2, SLC37A4, DAGLA, NR2F2, GJA4, NDUFB5, TYRP1, MAGEF1, SLC25A28, ZMAT2, PTGER3, PXMP4, ACYP1, GK5, TRAPPC2L, CCR7, TOP3A, ADGRG3, AAAS, FAM131A, EIF2B5, LRRC2, CEP70,
SENP2, TMEM106C, PIGX, SGCZ, PAAF1, RBP7, CDH19, TRPM8, TBX22, CIBAR2, C8G, FMO3, CALCR, CCKAR, MCRS1, SCUBE2, KRT23, GNGT2, FYRD1, VCF2, RFC5, PLA2G4F, SS18L2, NDP, DDX46,
PCDHA5, SUMF2, GBA3, MIF4GD, ATP23, RDH5, CIT, WDR55, WWC3, ASB8, ANGEL1, ESR2, GABRA4, ABHD1, LIX1, GPR158, MCEE, SART1, SEL1L, ENTHD1, DOLPP1, CASP7, ANAPC5, LNPEP, SIAE,
CDX4, MFSD11, GPR132, COMMD9, LRRIQ1, SLC46A3, OGN, ABCC6, SLC25A35, SORL1, NIPSNAP3B, NAT2, SPINT4, TEKTL1, GLB1L, CHRNB3, PAIP2, IGLV1-47, CYP26A1, FBXL9P, SPATA9, ATP10A, ABCG4, AP2M1, YY1,
HIP1, ITPRID1, SGSH, WDR72, NOC4L, ZSCAN4, VPS33A, CLU, TKTL1, UGT3A2, DAB2IP, MVK, MS4A6A, OPA1, BACE1, HRC, ARL3, HSDL2, CRYGN, POMT1, KRTAP12-1, SLC40A1, CRADD, ZSCAN1, ACACA,
RXFP2, ODAD2, PLS1, CYP2C9, GJB7, STC2, DEFB127, PIGW, AP3M1, ZNHIT3, NPEPPS, FRZB, RETREG3, MYO1D, KCNF1, SLC30A10, NUDT12, SOST, SLC25A16, AGGF1, CUTC, SMCR8, CMYA5, DHTKD1, OR9K2,
PAK2, CWF19L1, EHF, ANKRD45, ABCF3, ITM2A, P2RX3, CETN1, G6PC3, PLA2G4B, PFDN5, TTC1, MRPS25, KCNA4, PCDHB15, EHD4, DUSP3, GLRB, SHMT1, ACSBG2, OR8J1, NDRG2, SPAG16, OR1A1, CLDN17,
DCC, PCDHA3, NR5A2, BBS10, GPRC6A, KCNMB2, CNTD1, ANP32D, OR8D4, DSCAM, CHRNA3, CFHR3, GLIPR1L1, RRP12, RBSN, SEMA3C, PADI3, PIK3CA, ZNF35, VPS45, PARD6A, REEP6, ARHGAP27, PRPF4, FOXD2,
GABRG2, EPB42, NAALAD2, FUT2, NDN, CRX, DAG1, LCAT, MKS1, ELL3, PHYHD1, RANBP3L, ABCC11, ARAF, GOSR2, B3GNT4, NEU3, VCX, SVOPL, KCTD6, SPATS2, TRPC6, MYNN, SYS1, ALOXE3,
DCPS, CLC, ABCA2, PAK5, SAA4, VCX3B, RNF135, LRCH3, FBLN5, ZFPL1, TSNAXIP1, GAS2L3, CRYGS, CHST14, TNFRSF10C, OGFOD2, SDSL, MANBA, MARCHF9, PATJ, CST8, FOLR1, PIGS, INSM2, CENATAC,
OR4P4, OR9Q2, B9D1, ALAD, DHX58, SPRYD4, OR9I1, HMMR, SPATA22, KLRC4, VCX3A, SLITRK4, BDH1, GGT6, DNAJC4, GINS2, XK, EXOSC1, DCTN2, NEB, SLC13A2, COQ6, SUFU, ZCCHC12, ENTPD5,
ITGAL, DNAJC19, SRP14, URM1, MUC1, SDF2, PRIM1, SAXO6, MYRIP, GPX5, FRAT1, DMAC2L, MON1B, SPTLC2, PIK3CB, ZFPM2, SLC28A2, HDDC3, TMEM31, CSN2, GHR, LYVE1, KCTD3, COX4I1, MTCH2,
TPH2, CLEC9A, MRAP, NFRKB, INTS5, GAA, NOL3, TOMM7, ESR1, SLC25A42, PCDHB14, OR5AK2, ZIC3, OXSM, CUL5, DCXR, PTGER1, CBX5, OR8G2P, SPINT1, FGF22, CCNH, CADM1, FEZ1, RBM19,
AGXT2, TMEM126A, MAK, NKTR, OR52M1, PXK, OR52E8, BCAS4, TNK1, CTF1, GSC, SCARB1, DRC4, NPAS1, TMED8, AADACL2, SLCO1C1, OR10Q1, HSD17B1, CLEC3A, PCYT1B, PCDHB12, DNAI1, P2RY10, HTR3B,
SHD, ABHD12B, ZBTB40, MDGA2, CLDN1, CD3E, OR10A5, PCDHB10, PSMC3IP, SLC26A8, PPP3R2, LDB1, VMO1, ERLIN1, TLR8, NNT, DBNL, HOXB2, OR13C3, EPHX2, EML3, ABCA5, VAV1, PHOX2A, MYORG,
PASD1, F11R, UGCG, ACSL6, LHCGR, RAG1, H2AX, CDH8, CFAP263, HOXD12, CST5, ATP5MC2, SEC14L3, LRTM1, SYNJ2BP, CNOT10, ACOX2, ADRA1A, SPACA4, CLDN16, BRS3, VAV3, LARGE2, NEK8, NR1H4,
OR4K14, CETN3, DDX23, TMEM139, PPP1R13B, PPIC, TSSK6, PEX11G, FAM81B, CACNB4, NPFFR2, OR4C16, USP30, BLVRA, AKAP14, NUP37, DSCR8, SPATA2L, DNASE1L3, MR1, OR52K2, ERH, IGSF6, IRAG2, SLA,
IL25, KLK1, COX6A2, FAM120C, RGS3, AGR3, E2F7, RLN1, FBXW4, CD248, ARHGAP4, TIGD6, TACC3, TP73, PCDHB11, TMCO6, PBLD, OR2Z1, DTWD2, OR10Z1, SNX2, ZNF396, MRPL22, GALM, MCM3AP,
OR13H1, HPSE2, COPZ1, UBTD1, NKX2-2, CDH7, DNAL1, P2RY14, RNF41, APRT, OR5D14, CTSG, BAIAP3, ZBTB26, PCLO, TMED3, PQBP1, ZNF605, MAN2B2, NCKAP1L, CCDC43, DZIP3, OR7G3, CRB1, PDHB,
SEC24C, CYP2S1, ZFYVE26, TMEM67, MIXL1, MS4A2, S100Z, SULT2A1, PPME1, FBXL8, NMT1, APOD, TNP2, UCK1, KIF11, TUBG1, MMAB, AKAP10, ABCD4, MLX, MBTPS1, PTRH1, RUNX1T1, OLR1, MATN3,
SLC23A1, HCRT, NCSTN, CD74, GSN, SPOCD1, HOXC10, SNAP29, SIDT2, NDUFB8, OXGR1, CRISPLD1, CD96, MMEL1, MAGEB6, TMEM60, SLC32A1, OR9A2, PHYH, SPTBN2, TXLNB, TBCCD1, RNF214, ANGPTL1, OR10V1,
LIPF, TAAR8, MIER3, LRPAP1, RBBP7, CHRM3, TRPM1, RDH8, TRIM42, EIF4G1, PURB, COPZ2, XRN1, FBXO16, NXF3, MFAP1, KAAG1, ZP4, ZMYND15, GNB4, TRIM32, TTC8, ERO1B, REEP5, RIMS1,
PRSS27, PYHIN1, TSC1, TMEM109, MADCAM1, EXOC3, STX5, MMP17, OLFM1, MRFAP1L1, GRN, ALDH6A1, KCNJ16, VHLL, PCDHB2, GLIPR1L2, COG1, PSMB7, CD2BP2, ACTL6A, H1-3, RASGEF1A, DDB2, ROGDI, CKM,
SPEF1, NUBPL, PRG4, CD40, ADK, NRAP, KRTAP19-6, RASGRP4, P2RX7, GPR18, DSN1, UPK2, SPZ1, GNS, ALG3, EIF4EBP3, CDK9, CFAP70, SUCNR1, SERPINF1, ELP4, MRE11, RPA1, GPR83, TTC16,
LRRK2, COG4, STAB2, DCTN3, KCNMB1, CD82, TRPV6, ACTL7B, SLC9A2, GADL1, LRIG1, CDV3, CA12, EVPL, CDH17, ZMAT4, CPB2, ELOVL2, KRT39, CHFR, JUP, GSTZ1, TRPS1, RABGAP1, TP53BP1,
OR52N5, THNSL2, TAS2R41, LZTFL1, CUEDC1, UAP1L1, DNASE1L2, SCTR, CANT1, TMUB2, DDX55, FHL5, SLC12A4, PRPH, IFI35, IL17A, POLR1H, PLEKHH3, ZFP37, PARL, SMC4, TMEM116, SEC22A, EIF6, CDK2,
CPA3, EXPH5, DMRT1, ANKRD54, ACOX1, CER1, GSTT2, DIABLO, C1QL1, CMTM2, CD5, CENPK, GUCY2F, PDCD10, MMP26, SLC6A4, XPC, FOXE1, EAPP, KCNK10, KLHDC3, ITGB7, ESX1, TRAM1L1, CPNE9,
ABCG8, SYNE2, EEA1, GATA3, FBXO6, ITGA7, PPM1J, OR2M4, EPOR, WDR73, WHR1, COG7, TRPV5, SF3B2, CABP7, SEC22C, PMS2P2, CCL23, PAX1, RAF1, FMO4, HPS6, SAFB2, SEMA4A, BAMBI,
DNAJC5B, MMP21, CCL11, DBF4B, MYT1L, SIRT4, PTGIR, ACOT12, ZWINT, CHRNA1, CACNG2, LYG2, MYEF2, GSTM3, SPRYD3, APOC3, PTGER4, KCNH6, RPUSD4, FAM111B, KBTBD3, PXT1, HSD17B10, EFTUD2, FOXN1,
NUBP1, OR6N2, HOXC4, RPP30, CCNB1, DEFB129, ZNF620, DCP2, FBXW8, TJP3, RHOBTB1, DEPDC4, TP53I11, PDCD6IP, GNPTG, DHRS13, FGFR2, BGLAP, OR6B1, NXNL2, NSUN7, DPM2, BUD23, CLDN3, CD163,
RPS6KA5, MDH2, SLC22A11, IPO8, TRPM2, LGI3, ALDOC, IL17RC, EME1, LRRCC1, GPX3, KCNIP2, MRPL16, IFT122, OR10A4, BRCA1, WAPL, ZSCAN18, NUSAP1, RHPN1, BMPER, PNLDC1, ASZ1, BBS9, ARRDC1,
SPAG5, NFIA, PIGV, RAB20, CD53, RNASE6, RUBCN, TMT1A, ZPBP, GPHA2, BLVRB, ARHGEF12, CRELD1, TCF19, ADAMTSL5, CHMP1A, DOLK, CNIH2, PRDM5, HAO1, CRABP2, IQCE, IGLV3-10, MGP, COQ10A,
SACK1D, DHH, TMED10, APOM, DGAT2L6, H1-5, FIBP, TSR2, MRM2, PCYOX1L, NUBP2, SELENOP, FGFR1OP2, NEUROD6, SLC25A44, IGFBP4, ZIC2, AZU1, KCNE1, DUSP22, EGFL6, ZBTB44, AUTS2, OR10T2, C4BPB,
ACOT8, GP9, CAMK2N2, FOXRED2, TOMM40L, GSTO2, RRAS, MSRA

Low expression (1951):
RPS6KA3, ZNF384, OR52B4, PHB2, ATN1, TNFRSF1A, MED23, SERPIND1, CDCA7, RPL10L, RGS1, LST1, MRPL51, CCT8L2, FCER1G, GPI, CAMK2D, LAX1, USP5, CNGA3, CCDC102B, IGLV7-46, ZNF565, TRAF3IP3, RABAC1,
PHC1, EMG1, GAPDH, NAT8, H2BC11, YIF1B, MYOG, CST2, TFF2, DDX47, OR4A5, CPLX4, TPM4, KRTAP5-6, LPIN2, DRD5P1, SAP30, LEFTY2, SLC2A1, CEP68, NAPG, SESTD1, AFDN, OR56A3, CHD4,
MLF2, STAG2, EEF2K, HDAC4, SOCS6, LTBR, RPL10, FBXL4, CLASP1, HEBP1, MRGPRE, SPEN, LRRC38, KDELR1, TMPRSS11B, CCNQ, PABPN1, NEU4, DPPA5, PPP1R12C, UBE2H, ARID1A, CXCL1, TES, GBX2,
SPSB2, HSPE1, OR2T35, FASTKD1, RFK, ZFP57, OR6C1, AKAP8L, ST6GALNAC5, NDUFA9, CARTPT, ERFE, OR2T11, NEFH, SNPH, MT1B, CALHM6, TAFAZZIN, SNX9, GABRA2, NCKAP1, FABP7, SCGB1D2, FLG, OR6V1,
LRP6, BCL10, STK25, PNMA6A, PPBP, SIN3B, ZNF783, OR51B4, VN1R4, BZW1, ABTB1, OR6C4, STYXL2, ASMTL, CNKSR3, NCF1, OR5H15, MT3, AFAP1, LIPK, BCAP31, SFRP2, GABRR2, ZNRF3, IGLV3-9,
KRTAP13-3, IGFBP1, SLC45A2, FAM87B, C3AR1, ZSCAN23, NRN1L, IGLC2, GJA8, ZFAND5, MAGEA9, TAS2R16, LCE1C, RNASE8, TSSK2, M6PR, ZNF581, SLC7A4, FTL, MDS2, BORCS5, CAGE1, RGPD1, PEX5, UBL4A,
EBF3, SPRR2B, FLNA, FOXJ2, RGPD2, CCR8, TRAV20, TCEAL7, CRYBA1, ZC3H7B, CREBL2, TPI1, GNG2, RGPD5, RSPH10B, TMEM160, SLC5A9, KCNAB1, SLC9A4, FOXD4L3, PVRIG, LHX5, RPS4Y2, GNAO1, MARCKS,
OR2T6, CREM, UCN, MT1X, RGPD8, INPP4A, ANKRD17, ACTR3, CAB39, ANP32CP, OGFR, RGPD4, RAB12, OR7D2, PRH1, AUH, MT1H, IGLV2-8, SSR4, OR51A7, ADAMTSL2, CYP51A1, PLCZ1, CLCNKA, FRMD6,
TSHZ1, TTBK1, TAS2R14, CAMP, IGKC, DIRAS2, LCE2D, VBP1, PAK3, DEFB118, SHANK3, RFPL2, SOCS5, KIAA1614, LEFTY1, HCRTR1, PTPN4, SAMD3, S100A5, LEAP2, CCN4, KLF16, ARHGAP12, ATF7IP, OTUD1,
AMMECR1, TRIB2, IRAK1, USP12, DUSP11, CAMK1G, RNF215, NOP53, VDAC1, ME1, SH3BGRL3, LHB, ACOXL, OXCT2, OR10AD1, ZNF484, MICAL3, CLOCK, ZSWIM4, LCE5A, TMEM51, TCF20, SH3PXD2B, HSP90AB4P, TAL2,
CPN1, PROK2, STARD7, KRTAP4-5, PFN3, GCNT7, MEMO1, GOT1L1, RAB1A, MACF1, GRSF1, RNF149, DNAJA2, RTL8C, OR52A5, PGRMC1, PRMT1, PSMB5, KRT74, OR6Y1, DEPDC5, SV2C, SPANXA1, UBAP1, PRAMEF15,
RTL8A, ARGFX, BMP6, KIF26A, KRTAP6-3, MTX2, SRD5A1, COL28A1, ZNF644, TCF3, PRAMEF17, SIRAL2, PNPLA1, HMGA1, CGB7, ING5, FCER1A, IGLL1, PSMD8, NDUFA1, LYZL2, KTI12, FBXO11, BIN2, IGBP1,
DUX4, OR2L2, UBE2V1, KRTAP1-5, UGT2B10, KRTAP4-7, FBXW10B, TRIM16L, KRABD3, RBMY1D, SND1, PIK3R2, LUZP2, DRD5P2, TCP10L3, ANKRD27, TNP1, EFNB1, OXCT1, TMSB10, BCR, IKBKG, OR4F3, RANBP2, IRGC,
FGF17, WBP11, ASPNAT, TMEM181, FAM78B, MIDN, KIF21B, MEX3D, MGAT4B, TMPRSS11E, KCMF1, CD8B, SIRT2, OR10G6, TNN, BRI3, DDN, ASCC1, SH2D5, TAAR2, OR10A3, SMAD7, ETV6, KPRP, DISC1,
PCGF1, PRR16, CAMTA1, FOSL2, OR2J1, SEC24B, ZNF460, FFAR3, SPANXN2, FCRL4, BTG3, SYT2, LSM6, RPL27A, LIMS1, IRGQ, CTBP2, SPIRE1, PLAG1, FOXB2, PPP4R3B, SINHCAF, FOXD4L1, DRGX, ADORA2B,
PJA1, FZD9, ODF4, SEMG1, CPO, TMEM82, HK2, ZNF423, RIMS3, ARL5A, TMEM164, LDLRAD2, ZNF618, SKI, LCE2C, FTH1, GPR42, BRWD3, UCKL1, ZNF195, TRAPPC3, AP2A2, OR51H1, OBSL1, NRP1,
ZSCAN20, RGS17, PLCH2, DEFT1P, IL20RB, TUT7, TBXAS1, AGRP, APEX1, APOLD1, OR2G6, ZPLD1, ZNF805, BAHCC1, KIF1B, PIP4P2, HMGB1, ZNF800, ATG9A, CATSPER4, GPR35, MT1M, TBX18, DOCK7, POLR3E,
SLC35D3, OR6K3, TMEM78, SNCA, ADH1A, OR2T8, HOXD3, LGALS7, ELN, CHRM2, PRAMEF12, OR1L6, TOMM40, SP3, KIF3C, HIC2, SSX7, BIRC6, SFTPD, PPFIA4, AADACL4, ZCWPW2, CD81, UBE2L3, SPRR2E,
CNGA1, DDT, LONP2, WIZ, ATF4, CC2D1B, TENT4B, RXFP3, GOLGA8G, NANOGP8, COX7A2L, OR10AG1, EML4, TMEFF2, ST6GALNAC6, MC4R, TFAP4, NEDD8, TSPY1, OR2T2, DMRTA2, PAEP, RPS4Y1, FAM90A1, ISX,
HEATR3, GPD2, ZNF275, SBF2, RPLP2, HECW2, OR52N2, IDS, ARMC10, MTHFD2L, ZNF777, NEFL, FOXK1, SAMD4B, PHF24, SPINK1, NUDT19, VGLL3, ZNF319, CD276, CES1, PRDM6, YWHAQ, TNFRSF6B, AHDC1,
SLC30A1, SIGLEC5, CDKL2, TSEN34, CHIA, HTR3D, DEFB119, MEX3C, STRC, FEZ2, WNT2, MUM1, SNX7, AMBN, TIGD5, FKBP8, NUDT15, ZYX, UBE2D3, CYP2G1P, NT5C1B, MAGED4B, GPX1, TMEM33, OR6C65,
IL12B, SLC39A10, IGLV5-37, CYP20A1, TRIP12, C1QTNF12, ISCA1, PIGY, UQCRFS1, TRIML1, KPNA6, ALOX12, DGKD, OR4L1, SPAST, MSGN1, MORF4L2, MUC3A, AGTPBP1, UGP2, VEGFA, MCFD2, PNMA6B, FBXO24, NCAPD2,
GLIS1, ZNF648, ZNF124, SIX5, YBX1, PRAMEF8, CSH1, RPS4X, SOS1, CACNG7, SPANXN5, ZNF507, ZNF496, AGPS, STX7, ZDHHC8, PLK3, ARID5A, LCE1E, SNX12, CUL1, CLEC4GP1, ACIN1, ZC3H12D, CSF3,
MED30, IGLV3-25, TAF1L, TARS1, TBX15, MARK4, MAST3, LCE2B, FBXW10, PRKAG2, RHD, CAV3, NUS1, SGSM1, ZNF746, CCRL2, RNASEH1, DKC1, MBD2, TMEM147, USF2, TMEM185A, COL11A1, MAP7D1, CUL4B,
ZNF326, OR1I1, B3GNT7, MARCO, OR10H2, SLC45A4, FER1L6, DPP9, APOA2, TPT1, ACTL6B, PRR12, CYP3A5, ATP1A1, VANGL1, LPIN1, IL2RA, FBXO41, IGHG2, FBXW7, CAPZA2, SUPT16H, NSDHL, RANBP1, WIPF1,
OR51B5, KLF12, PIK3C2A, METAP1, TMCO2, PRLH, USP34, DAPL1, COX7B, RFPL3, CLLU1-AS1, TRABD, IGHG4, MESP2, SPINK2, PRRG1, PSMA1, TMEM131, GUCA1A, DVL1, LYZL1, CAPN12, KCNN4, CST11, NPM2,
CTAG2, SUPV3L1, SLC12A9, YRDC, GADD45A, SLC35F1, WDR43, EEF1B2, MTRF1L, OR4C45, OR10G3, NPW, ZNF487, PGA5, GRIP2, CLPX, IGHG1, GPR149, LCE1D, PMCHL2, GORASP2, TRIM71, MARCHF4, MOGAT2, PDLIM5,
TTC24, WDR82P1, CCNYL2, CDKL4, CYP2A6, UQCRH, MBOAT4, CCNB1IP1, FBXO7, NCOR1, OR13D1, FBLN2, PTMA, KRTAP4-12, CTAG1B, UFD1, UBE3C, ZBTB24, FGF7P2, MYH7B, UNCX, PTDSS2, GLRA4, PRSS1, KIR2DL4,
FOXI2, NGDN, SNRPD2, CCDC73, OR5L1, ROCK2, COPS9, CRIPTO, RNF113B, NCOA7, UBQLN1, CSNK1E, FAM3C, TLK1, RABGGTB, IPO7, LENG1, MUC6, CRIPAK, RXFP4, ZNF787, TSLP, CCDC83, NAV1, CDR2,
PYGB, PUS7, SEM1, CYP3A43, OTUD4, MEIS3, STXBP5, LAP3, EXOC6B, TMEFF1, RBMY1A1, PHF6, LELP1, RAB11FIP5, NADK, IRS4, CDY2A, SLC66A2, ACSM2B, NR3C1, TMEM50A, ALMS1, TBX19, HDAC2, CYP4F2,
PDE8A, MAP2K3, NHLRC2, MAGEE2, BRD4, POLRMT, PLCXD3, PRAMEF10, TBC1D24, NHSL1, IFNGR1, NAPSB, ELL2, SLC16A2, DYRK2, REXO1, FSTL4, BCL2L11, STING1, IGHA1, ELF1, TNNT2, LPA, IGLV5-48, ZNF766,
FRMPD3, WTAP, ZNF638, CAPN10, SCML4, MPND, CYP2A13, MEGF6, CYP11B1, TGIF2LX, MAT2A, PHKA1, AQP7, SMR3B, CAP1, MRGPRG, DLGAP3, DENND2A, SEPTIN2, S100A14, TAS1R3, PTAR1, TPSAB1, GRM4, PRB1,
MACO1, PDIA4, HS6ST1, GRIN3B, CALML6, AADAT, GLRX3, GBX1, PHETA1, SH3GLB1, TMEM89, FAM107A, BTNL8, HSPH1, TXNL4A, ZNF706, TEX28, SPEG, ABLIM2, NOBOX, CDK8, ETV4, AIFM2, HCN1, SEC61B,
DKK2, FAM53B, SHOX, SLC71A2, STRA8, RHOXF2, TCEAL1, LRFN1, MYH16, USP29, DLX6, LAPTM4A, LGR6, PDIA6, ZNF500, ZBTB12, OR2M7, MRPS5, COL16A1, SNTG2, THAP2, SPRR2F, MAPK6, MLLT10, OR1D4,
RPS5, DMWD, STIM2, SRPK1, S100A1, TTLL12, FCGR2B, CCDC136, RAPGEF2, ATP5MC3, RNF38, CBFB, MAP4K3, CXCL2, NAV2, AMY2B, SLC8A2, MAB21L1, DHX32, ANKRD24, DHRSX, GIMAP7, SPRR2D, OR2A2, RBP5,
ST13, OR4F15, IFNAR2, MEST, PUS1, PGA3, AGBL4, TMEM165, GARRE1, CD80, GRK5, NKAPL, NUP54, UXS1, STK39, FOXO3, ANKRD55, SMURF1, GTF2H1, GAB4, NACAD, HSPD1, DNAJA1, DNMT3A, APOC1,
SVEP1, CLIC5, MPST, PRCD, SLK, XAGE3, PKD1, OGT, LRRC41, TMEM41B, YTHDF2, SLC35E1, TMCC2, TMPRSS11F, THSD7B, FAM131B, WASF2, EN1, EBPL, CTTNBP2NL, HIRA, RNF185, RPS16, NAT14, DIS3L2,
CPAP, UBE2F, HTR5A, KLF3, RMND5A, DTX1, OR2M3, RIN2, CHODL, TWF2, OCIAD2, ARL5B, LRTM2, RPL18A, AFG3L2, OLA1, NUP50, ANKZF1, MICAL1, FKBP2, IRF4, ART1, ANAPC1, USP35, GPR173,
ZNF430, IGLV2-18, MYH15, HTRA2, IL24, FBLN1, SLC1A5, CIC, ZBED4, GH2, TMPRSS7, ZNF714, RTN4, SRL, VAV2, UBE2R2, INMT, CHCHD3, CSN1S1, GHSR, GABARAPL1, OR4D6, GALNT13, NRG3, KIAA2013,
DNMBP, FER1L5, ITGAD, PDGFRL, NOM1, ANP32A, MTMR7, GTF3C3, SRRM1, SPAG11A, ZNF628, TSSC4, LRP5L, GTPBP6, ZNF286A, SAA1, DEFB104A, FAM25A, GTF2B, AMY1A, MUC5B, SHE, ZNF132, THPO, PIPOX,
FASLG, PDAP1, EPHA5, IQSEC3, FOXJ3, KCNT1, MT1DP, AMY2A, RPS6KA2, DNAH17, POM121L2, PDLIM7, GNB1L, SNX5, CCDC9, OR2AT4, TRPC2, GIPC1, PSD3, TMEM145, OR2T12, ZNF598, RAP1GDS1, DEDD2, TSPAN17,
SYPL2, KCNK1, LIMS3, RTL6, FLACC1, RPS28, CBX4, GPX6, BHMT2, AP1S1, EID2, MBD3L2, PNPT1, CYB5R4, TBCB, IQCB1, SOD2, MAP4, SCGB1C1, ARPC1A, HBG1, LCE1A, TMEM52, NRXN1, CXXC4,
MAP2K2, BST1, SVIL, PITPNM2, INSR, KY, DNAJC5, GTF3A, PUM2, UNC13C, ZFR, KSR1, RBMS1, UAP1, MRPL36, DNAI3, TMEM132B, CEACAM4, E2F3, CNOT6L, CDYL, IGLV1-50, PPP2CB, DUSP7, DEFB107A,
LCE4A, NCF1C, ARC, IL9R, MAP3K6, PLEKHA3, OR10H1, RTP4, BRCC3, OR2T4, GBP3, TNRC6B, SLC35B4, CD1B, CEACAM16, OR5K4, SLC4A3, BMP2KL, SPRR4, IMPDH1, USP45, EVI5L, CD1D, MOSPD1, KIF26B,
PPP4R1, ATAD3C, TSPO, DPY19L3, RSU1, HERC3, TBPL1, CDRT15, NDUFB7, ARL14, NKAP, POP7, CTRB1, CRMP1, HOMER3, SYNCRIP, RHOQ, CLDN22, NT5DC3, HELB, REG1A, PRAMEF7, RBM28, TMEM132C, GFRA3,
FRMPD4, KIR3DL2, MXD1, GTPBP10, CDC34, SVBP, SLC71A3P, IFRD1, IGHG3, SIAH1, TRAT1, PLPP4, CISD2, GJB4, ABCE1, IMMT, TMEM140, RPL13A, SOX7, ZDHHC14, COX6B1, PPA1, KLRC3, HSF1, IL1B,
GPBP1L1, NPAS2, OR4A15, AGBL1, ATP5MF, SPATA21, DPYSL5, SIGLEC11, ASPH, EGR1, ANKH, UGT2A1, OPA3, ACVR1C, NDUFV2, NXT2, PLB1, ACTN4, ZNF358, ZNF609, CNTNAP3B, S100B, ZNF74, IWS1, CLCF1,
NXF5, PRDX3, SERBP1, ETV2, SDC3, THOC2, TTTY6B, EPO, ONECUT3, ATAD3B, PNCK, FOXL2, PLGLB1, SLC4A2, SAR1A, SH3TC1, SPRN, UNC13A, NEXMIF, IGF1, PRPF40A, HMX3, TBC1D2B, CADM2, ZFHX3,
ZBTB2, PDZD8, GOLGA8A, PYY, ST3GAL5, OR6C70, RNPC3, ZC3H12A, TCEAL2, TLR10, CNOT4, UBE2M, SELP, GANC, DNM3, DDX18, USP24, ZNF526, RAD51AP1, BRD7, HPCAL4, ARF5, MET, ST7, MUC2,
DIO1, VPS4B, STRN4, RPL39, RPS11, SAMSN1, SMARCA5, UGDH, NPC1L1, EPN1, ZC3HAV1, MYO7B, CFAP74, OR3A1, GTF3C6, RPAP2, KRTAP1-3, GCLM, OR2T33, PLEKHG1, TBC1D4, CLEC4A, CYP4A22, COL27A1, WDFY1,
VAPA, FSD2, PTPN9, SPRY4, FBL, PEF1, SPRED3, PRAMEF11, KLF6, EEF1D, YWHAZ, CYP4A11, VN2R1P, ARID1B, EEF1A1, ZBTB16, WASF3, B3GNT2, SEMA4C, RAB41, SLC30A3, KPNA3, SUMO1, NFE2L2, MAP1B,
DBN1, RPL36, CCDC66, TMEM65, PKN2, WDR44, HES5, NBPF22P, WNT8A, MMP3, KRT77, ITGB1, KRTAP5-7, SESN3, CHI3L2, PRKX, YWHAH, JUNB, TIAL1, TRRAP, TRUB1, GATAD2A, MYC, RBMX2, AK5,
CD86, PTPRG, HSPB7, IGKV1-5, DDX11, ZC3H15, MAP3K2, GCSH, SH3GL1, SMOX, OBP2A, ENAM, ZNF391, GATAD1, ALPP, ALPG, LSM8, OR1S2, PRSS2, RTL3, OR7A17, KIR2DL1, TOP3B, MKLN1, FUNDC2,
NANP, SLC8A1, GSTA5, SH3PXD2A, HERPUD1, MT1A, DMRTC1, DOCK6, TMEM183A, KIF27, CEACAM21, SMCHD1, RAP1GAP, LMTK3, TBXT, SPTLC1, FMO2, ATAD3A, SLC25A5, REG3G, SIGLEC6, S100A2, ID2, TGIF1, PCDH11Y,
IGLV1-36, RANBP17, OR10J1, DTX4, OR13C4, MRPL19, FAM90A25P, AKR1B10, LRRC20, GADD45GIP1, KLF10, KNCN, ITPR3, GPR12, FASTKD2, IKZF1, METTL9, ABCB10, SLC25A43, GRIA1, MATR3, ALG5, PPARGC1B, KRTAP5-10, LCE3A,
OR5E1P, EPS15, PLXNA1, LONRF1, GPRIN1, PTCH1, UNC5A, THOC3, MORC1, CR1, SSBP4, SCD5, PLAC9, GPSM3, EWSR1, HRH1, OTOG, LAMP2, TRIM64, ELOA3BP, ACVR2A, MS4A6E, NUP58, FKBP1A, SLC10A5,
USP50, RNF138, RASA4, CTAGE6, ASCL4, RPLP1, PIGF, FAM43B, ZNF584, OSBPL8, DAZAP1, HOXB13, WBP4, ZDHHC19, TSN, SULT1C3, KRT14, SEPTIN10, NPHS1, PTCHD3, FOXD4, TNFRSF13C, RAB2B, ARF4, FMNL2,
IQCF2, DRC8, AQP12B, RABGGTA, VPS35, POT1, INPP1, HPCAL1, TTLL10, GTF2IRD1, TFEB, PLOD3, P2RY11, HADHA, MAPK8IP2, LRRC8D, RPL3, HSFY1, MAZ, IGLV2-11, OR52A4P, VSTM2A, PRKY, RYR3, CHD8,
HS3ST6, RPS9, ARHGAP10, TXNDC8, DNAH1, NFYA, LCE3E, MAPKAPK2, COX19, ZNF222, NOTUM, MARCHF2, AP1S3, D2HGDH, MCTS1, PRTG, RUFY3, MYO15B, TTC19, AURKAIP1, WFDC11, ZNF337, EVX2, FNDC1, TTN,
UBE2S, THAP4, TRIM7, TUBB2A, SPANXN4, CABP5, KATNB1, CASD1, DEFB103A, MRPL33, CCDC107, CAMKV, OR13J1, NFKB1, SDCBP2, ACHE, INTS6, RPL22, METTL8, OR51J1, NKX3-1, CARM1, POLR1D, RSBN1, SDHAF3,
MBD5, TAS2R50, ZNF580, FCGBP, JCAD, OR2T29, OR5AU1, TRIM43, PRAMEF19, OR2T3, AHSG, IKZF5, TSNARE1, CYP4F3, ZNF431, XCL1, ASB18, LIN37, MAT1A, BCL2L13, LAIR1, HTR1B, EIF2AK2, RIMS2, CDO1,
HOXA9, GDI1, FGF10, XDH, PMP22, RGS18, ADCY7, CAV2, PPID, SFXN5, HMGB3, ZNF267, USP14, ATP9A, TSHZ3, CCNYL1, PDCD2L, RANGRF, CNOT1, HIVEP3, FANCC, SPSB1, LRRC24, FHOD3, NDUFA3,
RAB11FIP2, GRK1, NBPF6, MLLT1, TMCC3, TTC5, P3H1, ITGB1BP1, CREB1, THAP5, UGT2B28, RASL11A, TSPAN8, SMIM43, ASF1A, TRGV9, PGGHG, CLDND1, HERC4, CLIC4, FKBP1C, IL18R1, PES1, SPIN1, ZNF282,
OR1L8, H2BW2, PPARD, FAM27E3, RNF11, RABL2B, FBXO30, NLN, BTBD2, MAPK1, GIPC3, ZNF230, MAFG, DGCR8, ACTG2, ABI3BP, CLDN14, IGFBP3, SHC2, SCO2, NFXL1, SLITRK2, PPP2R3B, PCSK1N, TMEM45A,
CELP, PNO1, ZFX, RC3H1, RAB36, NUP205, GNG3, KRTAP4-2, RAB43, UGT1A1, LMTK2, FAM120A, DEFB124, TRIM48, IDH3G, SRGAP1, PNKP, TNFSF4, KRT84, PPP1R12B, PRPF31, MECP2, DFFB, PLA2G2F, PLN,
PRSS3, OPN3, ANKIB1, SNTG1, ZNF324, THAP12, TTL, RPS19, SH3BP4, TUBA3C, TRPA1, PLXNA2, STK32A, OR5AR1, SNRPA1, FAM110C, ARL4A, COL25A1, NEIL2, SH2B2, MEG3, FAM131C, SAMD1, TAC4, TLNRD1,
EIF4E, PPP3R1, CORO1A, TIMM44, APBA3, ATP7A, FMO1, SETD6, FMO6P, ZNF383, ARHGAP22, PTK2, YES1, MTHFD2, FAM3A, DLK2, PDCD2, MTPN, OR2A5, ETS2, OR52A1, TMC7, S100A3, THSD7A, BYSL,
AKT2, HES2, MAGEA6, VAMP1, MT1G, TRPC4, TAPBPL, FKBP7, FSHR, DSEL, TRPM7, PSMB2, PRDM8, MLANA, GNB1, TBCA, SP4, FAM133B, CLCNKB, MST1, SRP72, INHA, E2F6, FNDC4, NEXN,
EIF4A1, LSM1, ACRBP, MRPL23, LIPM, TIMM50, ATP13A5, KCNA1, CIAO2B, SCNN1D, FAT4, AKR1D1, APBA1, MYO1E, NBPF4, FFAR2, ZZZ3, BMP10, HECA, SELPLG, ZNF292, TRIM73, CYP3A4, KRT6A, ZRSR2P1,
TGFBR2, UBE2NL, FEZF1, PLEKHG4, NFYC, MT2A, ETV5, SSU72, RBM39, GUCY1B1, LILRA1, TSC22D4, MIB1, ATG4D, SCLY, SAMD5, H2AZ1, CBLB, COLEC11, EIF5A, GUCA1B, ECHDC1, MAP7D3, BMP5, MEF2D,
TACR1, EVI5, PRELID3B, CREB3L2, SDK1, PTPN5, CLDN10, SUSD4, PTPRR, PIM1, NAP1L5, PAQR5, KRT79, POU3F1, ALOX12P2, EPHA6, RRP9, DNAJC18, EVC2, MUC8, FATE1, CYRIB, LAIR2, COL9A1, SRPK2,
BOP1, TMEM11, IGLV3-22, TRIOBP, DOCK2, RABL2A, ZNF8, SETD1A, USP33, GOLGA8B, GFI1, EFNB2, HMGN1, TF, PHLDA2, HPD, SUPT5H, ASB3, ZNRF2, ZNF557, RBM41, ASB1, TCP11, HSP90AB2P, ZNF394,
CALHM5, ZNF780B, SOCS3, PNKD, CMTM3, EME2, LCN1, SFI1, PCDH10, AQP12A, FGF14, MALL, ZBTB7C, RNF19A, TPSG1, ZNHIT1, MAD2L1, EMD, BICC1, CLDN6, PPP1R3E, EP300, RGS10, ZNF180, RAB42,
UBR4, ZNF543, JAG1, TLE5, EIF1AX, MUC16, SPOCK1, CD70, THUMPD2, CEP78, PISD, A2ML1, AOC2, CPXCR1, DYNC1LI2, YIPF4, AMT, TPRXL, KLHDC8A, AFAP1L2, PABIR2, PCSK5, PPM1G, C1QC, PRKD2,
TOX3, ABCD1, KRT33A, AKT1S1, TUBA3E, CLEC5A, CCDC3, STAT4, SPAG11B, ASB14, TAF1A, ATXN7L1, ARIH2, PCGF6, NCK2, ARNT2, SLC7A2, DLD, LOXL1, SERPINB7, SLC9A1, ALDH1B1, BASP1, CSAG4, ROR1,
KLF15, TTTY9A, SETD7, XCL2, PREP, MYSM1, PLAUR, TIA1, NKRF, OR2T34, CEACAM1, GNAQ, CEBPZ, BRAF, CRYBG2, RIOK3, FABP5, CORO7, XPO4, PXDNL, UCN2, CASK, GPT2, ZNF404, UGT8,
RELCH, SYT14, EPHA2, PLAC8L1, GRIN1, COX18, CSHL1, ZDHHC13, MT1E, PGM5, MSN, PDE4B, DIO2, SLC25A32, REC8, THRSP, ZNF761, AFAP1L1, KHDRBS3, DEFB106A, SOCS2, CFAP65, SPRR1B, KCNJ15, LINGO1,
TGFBR3, THBD, CXCL11, FGD2, PWWP3B, HMOX1, CA2, TARS3, KRT81, KCNK5, PSG11, GABRE, SLC16A7, SGTB, KRT16, PTPRN2, ANOS1, FOXH1, B4GALT7, CNTNAP3, LGALS9, PKP1, POPDC3, AKR1B1, NT5E,
CREB3L1

Set: T47D
